PDK4
Homo sapiens, Harmonizome dataset Pathway Commons Protein-Protein Interactions

pyruvate dehydrogenase kinase, isozyme 4. This gene is a member of the PDK/BCKDK protein kinase family and encodes a mitochondrial protein with a histidine kinase domain. This protein is located in the matrix of the mitrochondria and inhibits the pyruvate dehydrogenase complex by phosphorylating one of its subunits, thereby contributing to the regulation of glucose metabolism. Expression of this gene is regulated by glucocorticoids, retinoic acid and insulin. [provided by RefSeq, Jul 2008] (NCBI Entrez Gene Database, 5166)

Link: http://www.ncbi.nlm.nih.gov/gene/5166
Set type: interacting protein
Association: protein-protein associations from low-throughput or high-throughput protein-protein interaction data
Measurement: association by data aggregation

Genes (10):
- PDHA2 (pyruvate dehydrogenase E1 subunit alpha 2)
- UBC (ubiquitin C)
- TAF1 (TATA-box binding protein associated factor 1)
- PDHB (pyruvate dehydrogenase E1 subunit beta)
- DLAT (dihydrolipoamide S-acetyltransferase)
- PDHA1 (pyruvate dehydrogenase E1 subunit alpha 1)
- TRIM63 (tripartite motif containing 63)
- HNF4A (hepatocyte nuclear factor 4 alpha)
- DLD (dihydrolipoamide dehydrogenase)
- PDHX (pyruvate dehydrogenase complex component X)
